Gene set: ionotropic glutamate receptor complex
Species: Homo sapiens
Database: Harmonizome dataset COMPARTMENTS Text-mining Protein Localization Evidence Scores
Description: A multimeric assembly of four or five subunits which form a structure with an extracellular N-terminus and a large loop that together form the ligand binding domain. The C-terminus is intracellular. The ionotropic glutamate receptor complex itself acts as a ligand-gated ion channel; on binding glutamate, charged ions pass through a channel in the center of the receptor complex. (Gene Ontology, GO_0008328)
Set type: cellular component
Association: protein-cellular component associations from automated text-mining of biomedical literature
Measurement: association by text-mining

Genes (14):
GRIA1 GRIA4 ST6GALNAC5 GRIK1 GRIA2 GRIN2C GRIP1 CA4 RELN GRM1 GRIN2A MGAM FOS JUN
